Organism: Arabidopsis thaliana
Source: Gene Ontology annotations
Aspect: biological process
Evidence codes: IEP expression pattern; IMP mutant phenotype

Genes annotated directly (4):
- CUL4 (cullin4): acts upstream of or within, IMP PMID:20061554
- GA20OX1 (2-oxoglutarate (2OG) and Fe(II)-dependent oxygenase superfamily protein): acts upstream of or within, IEP PMID:7604047
- SPA1 (SPA (suppressor of phyA-105) protein family): acts upstream of or within, IMP PMID:16709190
- VRN5 (Fibronectin type III domain-containing protein): involved in, IMP PMID:17114575

GO term: short-day photoperiodism, flowering
A change from vegetative to reproductive phase as a result of detection of, or exposure to, a period of light that falls short of the critical day length. The critical day length varies between species. Although the term is short-day is used, most species actually respond to the duration of the night, so that the response will occur when a period of darkness exceeds the number of hours defined by 24 minus the critical day length.
Identifier: GO:0048575
Synonyms: long-night photoperiodism, flowering; response to long-night, flowering; response to short-day, flowering; short-day photoperiodic control of flowering; short-day photoperiodic control of flowering time; short-day photoperiodic control of inflorescence development
Parent terms: is a short-day photoperiodism; is a photoperiodism, flowering
